hydrocephaly
Rattus norvegicus, Rat Genome Database, Mammalian Phenotype annotations

excessive accumulation of cerebrospinal fluid in the brain, especially the cerebral ventricles, often leading to increased brain size and other brain trauma

Identifier: MP:0001891
Synonyms: hydrocephalus; hydroencephaly
Parent terms: is a abnormal brain development; is a abnormal brain ventricular system morphology

Genes whose perturbation gives this phenotype (1):
- Ccdc39 (coiled-coil domain 39 molecular ruler complex subunit): PMID:31771992
